Organism: Homo sapiens
Source: Harmonizome dataset PFOCR Pathway Figure Associations 2023
Set type: pathway

Genes (7):
BAD, FLCN, FNIP1, FNIP2, PTEN, TSC1, TSC2

Set: PMC2929006__F5
Genetic basis of kidney cancer: a metabolic disease (Pathway Figure Optical Character Recognition, )
Study: PMC2929006
Link: https://pfocr.wikipathways.org/figures/PMC2929006__F5.html
